Organism: Homo sapiens
Source: miEAA, miRTarBase mature

microRNAs (57):
hsa-miR-6842-5p, hsa-miR-6891-3p, hsa-miR-194-3p, hsa-miR-4421, hsa-miR-593-3p, hsa-miR-616-5p, hsa-miR-28-3p, hsa-miR-455-3p, hsa-miR-6870-3p, hsa-miR-6072, hsa-miR-3664-3p, hsa-miR-5699-3p, hsa-miR-6732-3p, hsa-miR-4472, hsa-miR-3613-3p, hsa-miR-1910-5p, hsa-miR-371b-5p, hsa-miR-6849-3p, hsa-miR-4684-5p, hsa-miR-1296-3p, hsa-miR-6751-5p, hsa-miR-10b-5p, hsa-miR-7110-5p, hsa-miR-6516-5p, hsa-miR-6510-3p,
hsa-miR-4709-3p, hsa-miR-3664-5p, hsa-miR-6864-3p, hsa-miR-371a-5p, hsa-miR-3120-5p, hsa-miR-4435, hsa-miR-1272, hsa-miR-6499-3p, hsa-miR-4793-5p, hsa-miR-4282, hsa-miR-3190-5p, hsa-miR-5196-3p, hsa-miR-6752-5p, hsa-miR-6835-5p, hsa-miR-4447, hsa-miR-10a-5p, hsa-miR-338-3p, hsa-miR-6895-3p, hsa-miR-6888-3p, hsa-miR-6818-3p, hsa-miR-8067, hsa-miR-3672, hsa-miR-873-5p, hsa-miR-6803-5p, hsa-miR-372-5p,
hsa-miR-6508-5p, hsa-miR-5680, hsa-miR-339-5p, hsa-miR-873-3p, hsa-miR-373-5p, hsa-miR-4522, hsa-miR-642a-5p

microRNA set: PLA2G2C
